# PKF-242-484

Organism: Homo sapiens
Source: Probes & Drugs

Targets (6):
- ADAM17 (ADAM metallopeptidase domain 17): biochemical pActivity 8.27
- MMP1 (matrix metallopeptidase 1): biochemical pActivity 8.98
- MMP13 (matrix metallopeptidase 13): biochemical pActivity 9.3
- MMP2 (matrix metallopeptidase 2): biochemical pActivity 9.3
- MMP3 (matrix metallopeptidase 3): biochemical pActivity 9.05
- TNF (tumor necrosis factor): biochemical pActivity 7.32
